Factor: PHOX2B (paired like homeobox 2B) (part 3 of 3)
Species: Homo sapiens
Database: GTRD 20.06
Method: at least one ChIP-seq meta-cluster of the factor in the promoter, -1000 to +100 bp from the transcription start site

Bound genes, continued:
SHB, ENSG00000224463, SLC25A21-AS1, ENSG00000227514, METTL21A, SCARB2, RIMS2, NAA16, GLA, MTERF3, AC005100.1, AC010997.3, FRMD3, OTOR, RBM27-POU4F3, RPL35AP15, OR13A1, ENSG00000233975, CNTRL, RN7SKP196, ZNF691, TMTC1, DYNC1I2, AC009411.1, LOC730338,
MYB, RNF20, NEDD4, ZNRF2, MTDHP1, LINC00310, BBS7, AL353796.1, LRIT2, ENSG00000242262, NR2C1, AL049812.2, CREB1, SLC9A9, AC005920.4, CMAHP, AC023394.2, SNORD114-16, H2AC13, THUMPD3, RPS15AP5, AC106028.2, RNU4-22P, LOC124900346, ARPC5,
ENSG00000251326, TMEM191A, AC008877.1, AL008723.2, PNP, CD302, LOC107984195, FASTKD5, TNRC6C, ENSG00000237876, OSTC, ENSG00000253341, ENSG00000266520, AP2M1, RNU6-335P, ITGA9, TMT1A, FNDC4, DPYD-AS2, PMEPA1, ENSG00000217824, OTOP3, ENSG00000231310, ENSG00000235237, SLC33A1,
TSPAN9, ABHD12B, NEUROG2, ENSG00000213642, CC2D2B, RNU5E-6P, MTCO2P16, RPL11P1, TPPP3, API5, ENSG00000217404, RN7SL271P, ZNF217, KMT2C, CLDN1, EFR3B, RPL17P13, RNU6-1045P, CFH, LAMA4, FNIP2, ANGPT1, SH3KBP1, ACOXL, ENSG00000187653,
ELAPOR2, SRI, ZNF638, SMIM7, ATOH7, RNA5SP178, SEL1L2, CYLD-AS2, AC013286.1, CEP295, N4BP1, CSNK1G3, ZNF555, AL160291.1, AKAP8L, RIPOR3, GRWD1, ENSG00000248537, LINC01442, AC074286.1, MAN2A1, LINC03013, KAT14, AC025366.1, NRDC,
LOC124900203, KIF1B, SLC39A6, ENSG00000235967, ACTR10, LAMTOR1, PTPRM, SPEF2, AC123595.2, CPA3, ATRNL1, EPB41L3, OSTM1, ENSG00000256591, RBM8A, LINC02863, ENSG00000116957, LRP4, PTPRT, AC008164.1, MIR2113HG, AC074257.1, DNAH17, LINC01982, RN7SKP272,
CHMP3, ENSG00000237053, NPVF, EMX2OS, MTND4LP26, ACER3, AC110716.2, ENSG00000257303, ENSG00000250767, ENSG00000254272, AL117341.1, AL360014.1, CFAP54, TMX1, LINC02348, SRR, AC018904.2, CPSF6, TUBD1, ENSG00000278941, CCDC66, ZMYND10, C1QA, ICA1L, ENSG00000173954,
MRPL42, SCIN, VWA8-AS1, ENSG00000254336, ZNF625, WWP1, C6orf163, PIGB, MAGI2-AS3, ENSG00000257062, ENSG00000271855, ENSG00000261645, KRT24, LUCAT1, PPM1E, AC097173.2, SDHAP1, AC134312.6, RPL17P12, SEMA6B, DNAI3, C6, ARIH2, ENSG00000228782, RPL7P61,
KIZ, ATRX, TRIM69, CCDC83, BRD3OS, PHACTR1, RNU6-442P, ENSG00000229436, RNU6-44P, AJAP1, UNC13B, PLXNC1, CARD8-AS1, ENSG00000267191, SSU72L6, RPL39L, PLEKHA5, MPV17L2, SELL, POLR1HASP, ENSG00000258064, ALDH7A1, LOC105373643, TAF11L12, ENSG00000256499,
ENSG00000257599, COG8, KLRF1, PARLP1, RN7SL258P, VPS26BP1, MYEF2, LGALS8-AS1, FAM220A, UBE2G2, ENSG00000267744, SHKBP1, ENSG00000249515, POM121, VWA2, AC092807.3, MYL1, AF274854.1, LOC124904975, RAB3GAP2, ENSG00000227291, GBF1, ENSG00000279742, ACAP2, CCT6A,
ENSG00000235009, LDHA, THSD7A, RNU7-46P, MFSD11, RNA5SP461, UBP1, ENSG00000260405, RPTOR, POLM, ATP6V1C1, MISO1, UMPS, KY, ENSG00000224479, RNU6-720P, MAST4, LOC105372146, TMEM50A, MIR4422HG, UBE2E3, ENSG00000278830, ZSCAN9, AOAH, AC009558.1,
GSTCD, TSNAX, AC003991.1, ZC3H14, NAP1L4P3, RNU6-379P, LOC105374428, RNU6-530P, LMNA, PMF1, C8orf48, ENSG00000271313, FAM135A, TAS2R10, CDC40, MACROH2A1, RN7SL237P, IMMP1L, AL606534.2, ENSG00000225264, STPG1, ENSG00000224311, DDX52, TTC14, MIR124-2,
SRSF4, ENSG00000232044, C1orf141, APOBEC3B-AS1, RN7SKP73, IKZF4, SLC44A3-AS1, AC068831.6, OR2R1P, ZNHIT6, AC024587.2, TMEM35B, SPCS3, BCL2L12, ZC3H11D, PCNX4, AC009630.2, ANKRD18B, EYS, ENSG00000253013, ARPC2, AP000317.1, TTC27, EGLN3, DNAJC1,
XPNPEP1, RPL17P35, PUM1, ACBD5, TRAJ57, GYG1, MRLN, MIR3612, PHF7, OR10A7, ENSG00000257364, PLRG1, ENSG00000234337, LINC03015, RNU1-19P, ENSG00000272269, LINC02249, CLPB, ENSG00000251105, APC, AC022182.2, ENSG00000255371, ENSG00000271128, ENSG00000257426, ZNF491,
TUBA1A, OAZ3, AC005837.4, ENSG00000267097, DIXDC1, SH3GLB2, LOC102467226, AC004771.3, NHEG1, KDM3A, ENSG00000257896, SLU7, AC027514.1, SPAG6, USP44, TRIM24, FOXB1, NEK2, DHX8, PJVK, RNU6-102P, ENSG00000233581, NEUROD1, MIR548AG2, RXRG,
EXTL3, ZNF341-AS1, ENSG00000227773, GAPVD1, CYB561A3, LINC01821, HMGXB4, PGBD5, NDUFS5P1, KDSR, LINC00343, AC008443.4, FGL1, ENSG00000260103, ENSG00000272579, ENSG00000251273, CNOT6L, RALGAPA1, RNU6-358P, KAZN, PPP1R11, ABCC5, LINC02509, RNU7-133P, ALS2,
ENSG00000279311, DNAJC8, AC008494.3, ENSG00000261278, PROX1-AS1, AC011897.1, ENSG00000238225, TMEM105, ATF3, SOX5, ENSG00000258677, ORC1, ENSG00000243243, RAB3D, AL450263.1, ZNF649, RGS6, RETSAT, NRXN2, FDPSP1, ARFGAP3, ENSG00000243799, LRRC4C, ATG7, PCYOX1,
ARLNC1, PARN, CD320, MKNK1, CYP1B1, AC015660.2, ETFBKMT, AC016885.1, OR5AC4P, PCDHGA9, ENSG00000236199, NEK10, LOC100420803, TK2, LINC00237, LOC124904242, LINC00486, CD101, CYREN, AC078880.4, NENF, LURAP1L, NCOR1, ATP5F1B, TMEM135,
AC114814.1, ENSG00000229666, ATP5F1A, OR5H7P, ENSG00000259370, ATG2B, SCO1, ZRANB3, SNORA70C, SMS, DDX42, RIIAD1, GSPT1, AC110792.2, SPAG1, ENSG00000213673, ENSG00000214772, LYZL1, ENSG00000230777, MTND6P32, CNOT1, ETFRF1, KLHL25P1, KRT18P20, ECE1,
WDR11, ENSG00000271538, VCPKMT, AL162726.1, AC026950.2, GALNT7, TAGLN3, RPL6P18, MIR5583-1, RN7SL377P, RFPL4B, MAB21L3, LINC01139, ZNF350, RNU6-14P, GET3, MTATP6P22, SUN1, C4orf33, ENSG00000253114, SLC7A11-AS1, ZNF585B, GATAD1, CADM1, FCF1,
KMO, ENSG00000240875, LSG1, OR5AP2, RPS17P1, PPP2CB, CTNND1, RICTOR, SEPTIN7P11, AC007688.3, SAV1, CPLANE1, SYNRG, KLHL32, AC004870.4, KDM4C, ENSG00000225336, SLC36A1, ATP2A3, LOC121296, POLE2, RPL31P39, AC124067.1, LINC01435, ENSG00000224671,
ENSG00000257379, ZEB2, RNU7-148P, AREL1, GASK1B, PRKG1, ENSG00000279869, LOC101926964, AL513304.1, ENSG00000224830, LINC02018, GCNT7, ENSG00000139323, NCKAP1, LOC124900885, MDC1, ASL, NFATC3, CCNJ, LOC105370169, SPDL1, SNORD32A, AC107909.1, FGD5-AS1, RNU4-55P,
ARMH4, GAS7, ENSG00000264187, LINC00559, MMRN1, LOC100420580, MIR99A, RPS29, ZNF433-AS1, WRNIP1, ENSG00000258754, DCTPP1, TRPC3, GRAP2, MIR4263, ENSG00000253553, PPP6R3, SUPT16H, ENSG00000226843, LOC100507053, REPS1, TEX10, AC022884.1, GADL1, TTI2,
ANKRD13C, NEXN-AS1, RAD21, OGDHL, DENND2A, ZFYVE27, FASTKD4, GUCY1B2, CEP250, RAPGEF2, ADA2, ENSG00000156273, MED18, RPS26, LYN, AP000432.1, GNL3, YOD1, XRN1, PDC, ENSG00000259848, PLA1A, ENSG00000278448, ENSG00000251682, OR8I1P,
ACAD10, ARMC1, RPL21P64, PTPRN, LOC105370769, MIR550B1, SPATA7, PCNP, PRKAR2A, H4C3, RPL26P23, ENSG00000279829, LOC124901860, EYA1, CNTNAP2, CHCHD6, MIR3935, HPCAL1, LINC02056, FAR2P1, LOC402279, CDK4, AC032019.1, AC079921.2, RNU6-969P,
DCP2, ZDHHC6, SH3D19, CDK6-AS1, TAFA2, MSL2, ENSG00000236535, TRIR, GPC5, RNF13, RN7SL518P, RNU7-187P, RBM39, AC097480.1, ENSG00000224277, CDK2AP1, AL355095.1, ENSG00000257800, RPS29P6, G2E3-AS1, YWHAZ, HMG20A, DCUN1D5, OTUD4, CHN2,
SYT1, AC234775.3, SNRPGP19, LINC02511, LOC101927259, FADS2, ENSG00000225066, MAPK6, ABCA4, TBC1D8B, TRAF3IP2-AS1, ENSG00000270246, N4BP2L2, LIPN, KDM5C, KLHL12, SNORD114-13, ENSG00000223458, CRACD, RN7SL810P, DLGAP2, ENSG00000234025, ENSG00000236274, MREG, SPTLC2,
ZNF503-AS1, LINC01132, STAT3, IDO1, ZC3H13, SLA, LOC107984643, DLEU2, TSC1, GALNT14, TERF1, YTHDC1, ENSG00000244560, HSPA1B, ENSG00000275419, AGBL4, MSL3P1, ACSL3, CDK6, SLC6A14, ZNF286A, FCF1P3, ST13, COMMD3-BMI1, BDH2,
AC105094.2, CCDC186, ENSG00000276673, SDR16C6P, FNIP1, FABP5, SMIM45, CELSR2, LINC02784, AL133387.1, PCDHAC2, MTCO3P35, TAF4B, MARCHF10, SCAP, POU6F2, ZNF791, LOC105375638, SERINC1, MIR6504, FANCL, CEP135, FUBP1, LINC02985, ENSG00000270830,
LINC01696, SIRT1, LOC124903422, PSTK, RN7SL847P, KCNJ15, HNRNPR, ENSG00000229437, TDO2, ENSG00000251411, ENSG00000283064, TSC2, COL14A1, SLC17A6, SPMIP2, DDX10, PCBP2, RNU6-527P, FAM91A1, PCBP1-AS1, DENND1B, MIR1289-1, MTATP6P17, AKAP9, MSH2,
RGMB-AS1, YLPM1, ALCAM, LINC01471, UBAP1, NCAM2, GSE1, ENSG00000234494, CCP110, RHBDD1, ENSG00000244382, MIR181A1, FAM174B, PICK1, SCAND1, TARS1, HMGCR, ANKUB1, FAT1, PKP2, STK4-DT, LINC02534, HFE, WDR47, LINC01587,
FRMD4A, TRAJ23, RNU6-784P, AC093879.2, AC004147.3, WBP11, CYLD-AS1, ENSG00000252537, AC068308.1, MARCHF7, IGHV3-62, AL713851.2, AL121895.2, ENSG00000266117, TSLIG3B, ARHGAP19, TEPSIN, OPTN, PDE6H, TMEM60, RNU1-124P, ENSG00000257730, RETREG3, AL596202.1, ENSG00000266304,
RYR3, NYAP1, ENSG00000238151, SLC26A6, DHX57, ENSG00000267550, ICAM1, TGFA-IT1, AL157359.1, TTC21B, EXPH5, ENSG00000257900, CDC27, PPFIA2-AS1, UQCC2, AHCYL2, ZFP1, NTRK3, ENSG00000260498, ENSG00000216519, AL359551.1, HMGB3P21, MAB21L1, CEP112, LOC107985792,
RN7SL621P, AC100830.2, ANKRD11, TMEM205, RNY4P6, VPS50, ZNF225-AS1, NPR1, AP000944.1, MRPS35, HSPE1, MYBL1, AKAP19, RNA5SP484, THOC5, ENSG00000250049, PARP4P3, LINC01923, TTC28-AS1, ENSG00000217120, PCDHB7, MIR103A1, TSHR, VRK1, BLM,
TENT4A, ARID3A, MYO1B, ENSG00000260443, ENSG00000249149, ENSG00000177803, ZNF493, AL031670.1, LINC01998, RNF7, ENSG00000274709, NIT2, PSMD3, LYSMD4, OR1A2, AC113331.1, EIF2B3, SIN3B, PIK3R4, LINC00934, TM4SF4, THG1L, LINC01499, AC022395.1, TRAJ56,
TRAPPC2B, ZNF358, IFITM3, SRSF7, LOC100421201, GFI1, RNU6-920P, GOLGA8B, AC133794.1, GLYATL1, ENSG00000248925, UNC13C, NBAS, TBCA, ERAP1, PBLD, FBXO45, LTBP1, FEM1C, QSER1, KIAA0513, ATP6V1G2, MIR99AHG, DEXI, H2AC11,
ENSG00000235994, MTATP6P30, PARP12, SPSB4, COL6A5, DTL, EVI5L, NICN1, KDM4B, SLAIN1, FLRT1, IL13RA2, MDH1, AC087683.2, CALR, ZNF780A, R3HDM2P2, AF241725.1, ZFR, COX16, SPINK5, ZNF444, BRD2, AC073333.1, TOP6BL,
ENSG00000213608, LOC124900453, SCDAL, FBXL20, SMAD5, FSTL5-AS1, ENTHD1, AC072062.1, NTPCR, PMCH, N4BP2L2-IT2, NCAPD2, B3GALT1-AS1, PLA2G4C, COPS7B, LOC101927798, CD68, LINC01251, RNA5SP248, ENSG00000279036, SPTA1, ENSG00000177855, CARF, TMEM255B, RNU7-12P,
AC105362.1, SF1, TBC1D4, AC022039.1, RSRP1, AC010168.2, RANBP17, SERPINI2, NRCAM, LOC124900182, MEI4, LINC01625, ENSG00000254027, LIFR, CCDC171, PGM5P3-AS1, C6orf62, TRPC4AP, ENSG00000250740, MRO, PTPRK, H1-4, RPL31P13, AC011498.1, ENSG00000229087,
ELAVL4, POPDC3, SV2C, ENSG00000260905, IFNA14, CCDC73, C9orf40, GLYATL2, ZNF490, ZFP36L1, UBALD2, DNAJC7, DPY19L1, RPS26P57, FRZB, FAM177B, SRGAP2, RPS13, USP48, SCAT8, SLC18B1, HSF2, ENSG00000283197, ZNF107, EAF1,
AC020651.1, RNPC3P1, AC079203.2, CCDC149, AC016556.1, TBC1D15, CCDC7, CRYZL1, ASPSCR1, SSR3, LOC105375341, LINC01519, PLCG1, SAP30, ZNG1E, CA1, TRHDE, SIN3A, COQ10B, AHI1, CDC42EP3, RNU6-1032P, LOC124900369, RNU6-136P, ENSG00000232799,
ATXN7, USP3, ENSG00000225746, RNY1P4, REDIC1, SRSF2, ENSG00000229468, PCCA, AC091826.2, RNU6-586P, ENSG00000279229, ENSG00000223436, PRXL2AP1, MAP2K7, MCTP1, RBM39P1, DCDC2, TLR1, ENSG00000268889, ENSG00000215237, POLR2K, OSBP2, NCOR2, GPC5-AS1, G2E3,
LOC124900366, PHF12, HMGN2P26, ENSG00000279692, AC123912.1, AC026414.1, RPS6P10, ENSG00000258044, FABP5P6, ENSG00000230482, EIF4A2, SEC24C, TMEM160, SHD, AC008056.1, ENSG00000219757, RDUR, SDCBP, CEP83, MRTFA-AS1, BRD4, RN7SL665P, DYNC2H1, GRIPAP1, RNU2-68P,
ADAM20, HDDC2, MYOG, CNOT10, CHD1, ACTN1, ALG5, TRAJ21, SMAD4, PDIA5, SLC35G2, RPL9, AC018521.4, AC004870.2, TRPM8, ENSG00000244088, AP002768.1, LINC01359, ZNF521, AC009804.2, ENSG00000280303, RBMS3, SIK2, DPY19L2P1, ZNF382,
LINC02268, TMEM165, AC020978.3, LINC03041, MCRIP2P2, TPRG1, ACOT13, FBH1, LINC02328, BRD8, DEFB112, PPEF1, PEX6, ENSG00000280241, RNU6-133P, ENSG00000226330, DUSP11, PRCD, IPCEF1, TRA2B, PCTP, NOSIP, SLC25A53, SMAD9, GRK6,
RPGRIP1L, DNAJA2-DT, AL772337.2, ENSG00000228044, TBPL1, AC023347.1, ZNF529, S1PR2, MTATP6P16, BEX1, UBE2D3, LINC02044, CRAT37, ZNF730, C1RL-AS1, LINC02803, ZRANB2, PRPF38A, HIGD2B, AC104435.2, ENSG00000226972, MIR548V, TSHZ1, ENSG00000226819, LOC646870,
BAIAP2, BAX, TRAV11, ITSN1, ENSG00000235992, LRRC8B, LINC00547, RNF150, TENM4, H3P46, ENSG00000245330, EPHA1, MAPK8, LBX1-AS1, AC107294.1, NDUFB5, ATP5PF, SCYL2, C1orf53, ZFAND2AP1, ENSG00000244031, TBXAS1, ENSG00000243287, AP2S1, ENSG00000235930,
AC103925.1, ERICH6, LATS1, KIDINS220, AC012588.1, STAMBPL1, BRWD1, HDAC2, RNU6-129P, CARD10, MTCO3P43, AC079906.1, MED16, LINC-PINT, NRXN1, RAB37, SRPK2, PDE5A, ENSG00000276089, AC106037.3, GTF2H1, CEP152, CPEB4, TLE6, CDKN2C,
LINC01354, AC104066.3, C5, RILPL1, AMOTL1, CCDC18, BRI3P2, BAMBI, SMG8, SNRNP27, ENSG00000280345, LOC100533708, INTS6, SNORD60, MUCL1, MYL6B, COL6A3, LINC01264, LINC02670, ENSG00000236646, ENSG00000213684, LOC124906209, PLPPR1, TRAPPC11, MIR4297,
GPAM, RN7SL130P, ENSG00000282842, ENSG00000235052, LEMD1, ZC3HC1, PDGFRA, AL137246.2, TMEM100, LOXL2, ISL1, CHD9, ENSG00000254262, DNHD1, LDB2, ENSG00000249069, ENSG00000249776, KCNIP4-IT1, ANKRD28, FRG2C, AC010745.4, VARS2, H2BC15, OR5D15P, AL354950.1,
ENSG00000255872, SLC14A2, RPL23A, UGT2B11, Y_RNA, AC129915.3, AC022893.1, LINC02777, PDGFRB, RNF19A, MTCH1, CABLES1, UBE2V1, PHOX2A, PRRC2B, PLEKHG5, CTNNB1, ANO10, DENND3, AC079943.1, TM9SF2, ENSG00000226702, RIT2, ATP9B, ENSG00000271322,
EGLN1, LOC100131425, GMNN, AC005041.3, AF279873.3, CEP70, ENSG00000271889, MTFR2, B3GLCT, ENSG00000236107, UBE2D1, MIR5696, HNRNPKP3, H4C11, CDC42BPA, ENSG00000260317, CAPS2, ENSG00000248637, ERMP1, NXN, IFI44, ENSG00000224078, ENSG00000276975, NECAB3, P2RY6,
SCARNA18, EHMT2, LRRC49, MRPL51, CNTD1, TRAJ26, DGAT2, ENSG00000263326, ENSG00000237746, PCNX2, UBE3A, ANP32AP1, ELP2, USP1, ATAD2, AC068790.5, KRT10, BCL2L1, SLC25A12, PEX7, TAPT1, TMCC3, RNU6-151P, ARID1B, ENSG00000214106,
PSMA3-AS1, MAPK14, SUN3, ACTG1P15, MIR3713, ACADM, CKAP5, WSPAR, RN7SL774P, PIGBOS1, ANKS1B, AC091212.1, CD24P5, GLRX5, PDP1, PSMB1, AP000855.1, SGO2, MRPS11, RC3H2, RNU6-669P, DORIP1, GPN2, RRH, DYTN,
MIR6130, TPD52L1, SLC25A38, LOC105379340, NCOA2, EPB41L4A, ZNF554, SHLD2, RHOBTB3, NAP1L2, MAPT, RBM44, ENSG00000232783, CHTOP, IL6ST, SPIRE2, AL359697.1, SNORD108, LINC01697, RNU6-89P, H2BC13, ENSG00000225580, RNU6-280P, AC073323.1, CXXC1,
BCL2L2-PABPN1, ADGRV1, RNA5SP399, AC091917.3, GNGT1, LDHB, RIOK3, VSNL1, KCNQ5-IT1, SCN8A, AC025283.2, TRAPPC3L, PIGX, CACUL1, SHC1, LINC00347, DCUN1D2, LRFN5, POFUT4, TAF11, ENSG00000204403, MCF2L2, NBEAL1, ZNF584, RNF5,
SLC35B4, ENSG00000223427, XRCC5, ENSG00000250877, ACOT8, DNAJC11, LZTFL1, TTC32, ADK, SYNJ2, PITHD1, ABCB1, MVK, RPL17P45, MON1B, TOMM40, SETD4, AC004160.1, SEPTIN7P2, KRT28, CUX1, PIGV, PRR13, SNORD113-9, ENSG00000235513,
ENSG00000235957, ANAPC15, LINC00474, ZNF546, POLR3K, ENSG00000237557, DET1, ENSG00000225167, BAZ2B, UBR5, MTCYBP32, RNU6-541P, MIR4505, TDG, SLC25A3, ENSG00000260186, MIR1538, MAPK9, SLC25A36, SCN2A, SAMD9L, ENSG00000266202, ENSG00000256128, SLC20A2, CYTH1,
IGF2BP3, TMEM30CP, LOC392266, TRIM51FP, DNAJA2, CYP4V2, CHP1, AZI2, ENSG00000276067, IKZF2, MAP2, CENPL, UACA, PPP4R1, UBE3C, ZNF420, LIX1L-AS1, ENSG00000253677, ENTPD1-AS1, TUBA3FP, MATN2, CASC18, AC104461.1, ENSG00000240524, GSTO2,
C3orf86P, BEST3, LINC02223, PACC1, RNA5SP158, KBTBD8, GREB1L, ENSG00000269800, DEPDC1, AC100781.1, PLD5, USP33, FYN, PALB2, PSMA6, CYP2G2P, ENSG00000241984, COL21A1, LOC124900265, AC092171.4, NRAD1, CWH43, AC010834.1, TRIM43B, AP001442.1,
YBX1, LINC00358, ENSG00000233673, VPS33B, LARS1, ENSG00000232909, FAM217B, RPGR, PACRG-AS3, ZNF566, ENSG00000278874, MIR554, MFSD12, IL12A-AS1, MAP3K4, PARPBP, UFC1, HYAL4, LOC124900534, LIN28B, GTF3C6, ENSG00000250325, LCMT1-AS1, IFNG-AS1, ENSG00000224604,
LOC124901635, ADNP, MAP1LC3B2, ARHGAP22, SPRING1, GOT1, MSANTD4, IFT52, LYRM7, ENSG00000279401, ENSG00000216913, ENSG00000227087, H4C4, HSPA4L, METTL2B, TLL2, TUBBP11, METRNL, CDH20, WDR26, ATG12, FBXL2, ZNF215, CACYBP, ADAM22,
OGA, RANGRF, TDRKH, HNRNPA2B1, RGMB, AC005828.4, ENSG00000272894, AC108482.1, CRABP1, ENSG00000241305, HTR3B, ZNF764, ENSG00000230237, COLQ, TRMT1, VPS13B-DT, RAF1, AC012462.2, ENSG00000267422, ENSG00000219758, ENSG00000273062, ENSG00000237163, AC108136.1, AC243585.2, RNU6-827P,
AL160006.1, IMP3P1, TMX4, CHD7, CIBAR2, PGAP1, FAM204A, RNU6-1147P, MLST8, MS4A18, SF3B4, PRPSAP1, ENSG00000250997, IDH3A, ASB6, ENSG00000234397, ELMO1, LIN54, ADAMTS1, KIAA0586, ALKBH5, SNX9-AS1, AC007552.2, ENSG00000218029, EXOC5,
RNA5SP125, RRAGA, LOC107986277, HDGFL2, RNU6-328P, LBR, ENSG00000254562, RN7SL370P, TBC1D32, LOC100420226, AKTIP, LOC105376588, CAMK1G, ELAVL2, RAB21, DMGDH, RN7SL735P, MIR634, ENSG00000269749, AC087439.2, OR2AT4, LRRIQ3, GSTCD-AS1, RN7SKP30, LINC01653,
Z98752.4, LINC00327, LINC00385, TFDP2, TFAP4, AC130710.1, ENSG00000227491, PALLD, AL353803.4, CLUL1, SIPA1L1, RNU6-57P, GS1-278J22.2, ZNF749, ENSG00000233528, CYLC2, MIR1207, ENSG00000254906, RNA5SP216, CCDC144A, AC084756.1, ENSG00000217195, TMEM62, CAPZA1P3, ATIC,
PRR23A, HNF4A-AS1, DDHD1, AP000821.1, MTCO1P51, ADCY2, UBE2L5, NUMA1, ZRANB2-DT, RNU6-812P, STK35, ENSG00000274666, EMB, FMN2, LRRC23, LINC02292, ENSG00000258796, FAR1, MPHOSPH9, MPPED2, RNA5SP189, TXNRD1, FOCAD, DCX, L3MBTL2,
YJU2B, RPL17-C18orf32, SF3B3, SPANXN3, MTCYBP19, HSPA2-AS1, ENSG00000254727, DIAPH3, DAB1, MIR4494, VPS13A, PHTF2, MRTFB, AC010733.2, TSC22D1, CCDC28A, PDCD6IP, AP002360.3, CBLN2, MATR3, LOC124900235, ENSG00000237716, CHN1, KDM5B, GDAP1,
STOML2, CNTN4, ZNF695, USO1, AC092800.1, ENSG00000249135, SREBF1, LOC105369306, CCDC68, MICU2, TARID, CHUK, ACVRL1, UPF1, ENSG00000279310, AP000146.1, LIN28B-AS1, RNF34, ZCCHC7, ENSG00000251304, ADD3, MIR3908, RNU7-120P, SFTA1P, AC113137.1,
C7orf33, HECA, UNC119B, CCAR1, MIR6839, AC116447.1, ENSG00000241073, AC009509.2, KMT5AP3, CLCN3, DNAH11, RNU6-81P, AC004069.1, ZPBP, AC093277.1, TTK, ENSG00000214761, TWF2-DT, SLC38A2, MIR548F3, AC008539.1, UBASH3B, ANO4, SLC26A2, SATB1,
MYH3, SLC26A5, KYNU, INHBA-AS1, DIPK1A, SMR3B, GPR199P, UBAC2, GABRG1, AC011410.1, AP2B1, PBX2, PTK2, CSNK1A1, SNX16, MOB4, LOC124902940, AC090630.1, ENSG00000280141, RPS18P1, AC006299.1, AC007529.1, RPL18P1, MIR4782, SHOC2,
RNY1P15, PLEKHH1, GASK1B-AS1, TOMM40L, RIOK2, LMO3, LAMB1, MIR3667, AC113167.1, ENSG00000266441, C11orf96, ENSG00000272383, TBC1D10B, RNU6-67P, RPS27AP6, RAD51AP1, CACNA2D1, RNU4-45P, RNY3, MYO3B-AS1, RNU6-1059P, DCN, AC097372.1, ENSG00000270575, ENSG00000230365,
LOC101927344, AC068196.1, UBA3, PARD3, USP45, ENSG00000267692, CYLD, ENSG00000238132, AP002770.1, GJC1, HMGB1, LOC729998, MYO1B-AS1, ENSG00000270892, ENSG00000224505, NRG1, ENSG00000226161, RNU6-296P, KRT71, ENSG00000228485, ENSG00000250762, LRP1B, ENSG00000237879, GVINP1, KCTD16,
DNMT1, ENSG00000182057, GRIP1, RADIL, HARS1, H3C6, LOC101060000, SLC2A2, CAPN7, NECAP1, NOD1, LOC124900246, ADAMTS20, HNRNPA3P10, FAM24A, CD274, SCP2, TRBV6-7, EVI2B, ARL16, LRRC7, FAM227A, MIR3190, RPL22, LRRC43,
ENSG00000258392, AL592431.1, DEMA1, ZNHIT3, PKM, PRDM15, ENSG00000203321, PCID2, RNA5SP117, COPS8-DT, RHOV, PSKH2, TBK1, MYO3B, ANLN, RPS18, SLC4A2, RN7SKP82, CAP2, GGA1, MARCKS, HAND2-AS1, LIX1, SBDSP1, AC007250.1,
LINC00189, ENSG00000218226, SERTAD2, DCTD, FRG2IP, ANKIB1, LOXHD1, ZNF566-AS1, AOPEP, ENSG00000271002, SNRPGP14, ENSG00000223514, TRAPPC13, TCTN2, ZNF622, H2AC15, ABCA9, LINC02609, ENSG00000279589, ACBD3, HSD17B11, CENPK, TMEM209, ENSG00000256906, CFAP52,
UBXN10-AS1, TRIM67, CELF3, TRIM13, LINC01485, NDUFAF5, SPAM1, HSD17B12, PSMD1, CCDC81, TDRD3, CFAP20DC, RNA5SP36, NSA2, IL10RB, AL049794.2, RPS27, EDA, EFTUD2, LOC105369187, AC011815.1, DPPA3P9, USP12, OR4G6P, LINC00571,
NALCN-AS1, CERKL, ENSG00000280400, APPL2, ZDHHC5, RGS12, AC100782.1, AP001476.3, PRKAG2, SMARCAD1, RPL31P23, TAF2, ENC1, TRBV8-1, ABRACL, B3GNT4, TTLL6, TLE1, MAEL, MIR548AZ, LOC124904769, APP, MTND1P16, NPNT, SENP6,
MTND2P5, ENSG00000228466, PIK3C2A, MED23, ENSG00000196295, AL390066.1, OIP5-AS1, H3P21, CTNNAL1, CBX1, CDC42EP4, EBAG9, RPL31P46, NRBP1, ATG4C, SNORD58B, CAPZA1, CFAP300, ENSG00000257956, KRTAP19-6, ENSG00000267280, ENSG00000258107, ENSG00000213033, NUP214, PVT1,
ENSG00000259869, MUC19, AC100814.1, AL008638.4, AC079298.2, EVI5, UBQLN4, LINC02309, PDCD7, CT75, CFAP100, RNU6-94P, AKAP6, LINC00379, AGPS-DT, RLN1, BMP7, LINC01470, SLC17A5, HTR3E, FBXO16, ENSG00000271853, TPM1, GLUD1, LINC01044,
PNPLA6, ENSG00000217078, MAPRE1P3, PHF3, MEIS2, MFAP2, SLC25A44, RNU6-1243P, RN7SL864P, NOP56P2, NME4, FRYL, ENSG00000279095, TH, LINC02532, AC023115.1, TEKT2, AC012668.2, CSTP1, SSPN, AL008718.3, ELMO2, OTUD6B, PWRN3, LIMCH1,
AC068724.1, HNRNPKP2, MLLT3, STAP2, H2BC7, AC114546.2, ENSG00000172912, AC087235.2, FMO4, ENSG00000248651, SNORD114-19, MIR548AX, ENSG00000212397, TMEM248P1, CLSTN3, AC079466.2, EPS15, ENSG00000277764, ENSG00000269473, SMAD1, ENSG00000248740, MIR346, DDX60L, AL359555.1, ENSG00000216425,
ENSG00000279100, ENSG00000224260, LDHC, MTHFD2L, ENSG00000228247, ENSG00000236691, TMEM126B, DYSF, ENSG00000253567, ZNF608, ENSG00000255033, MIR550B2, TANC2, DNAJC16, AL136298.1, ENSG00000250966, SPATA18, PRPF40A, NR2F1, THADA, SLCO1B3, ENSG00000233484, RN7SKP145, ENSG00000213170, PPIA,
PRKD1, TMEM212, LINC02997, MGA, ARPP21, JUNB, GLRA3, CD200R1, ENSG00000218586, MAD2L1BP, TUBB8P2, C6orf52, AC092112.1, AC010307.3, CENPU, DYNC1LI2-DT, GIT2, POLR2E, XPOT, ENSG00000230533, ZNF235, OR7E100P, ENSG00000242771, TGFBR3, RNY1P11,
TTLL7-IT1, ENSG00000244879, AC012653.2, SSBL3P, COL28A1, KDM3B, RPL23AP12, NCF2, OR10AG1, ENSG00000233720, CALM2, C3orf80, RSL24D1, LINC00967, LINC01169, EEF1E1, AC023906.3, PLOD2, ZNF284, SLC1A5, ENSG00000251675, ENSG00000254119, GNG5, AC092440.1, NELFE,
LINC01605, VAPB, LINC01239, GHRHR, CLCN2, CTDSPL, AP003117.1, SNRNP25, HAND2, BTRC, ENSG00000232633, SNIP1, ENSG00000213297, ODAD2, ISOC1, AKT2, ECSIT, B3GNT2, AC068112.1, FCER1A, MYL11, BTF3, RNU4ATAC8P, ZDHHC23, ENSG00000239872,
ABHD16A, FIP1L1, SUN5, ENSG00000235297, RNA5SP383, PRICKLE2, MTCO3P8, BISPR, HTN3, RN7SL691P, ZNF224, RSF1, ENSG00000259467, ENSG00000226803, ENSG00000279524, ENSG00000240197, CCNYL2, ENSG00000254547, ENSG00000276718, LURAP1L-AS1, LRBA, SHANK2, MCOLN3, AC108063.1, MIR4679-2,
PARD3B, C1R, CCDC172, ZNF503, ENSG00000255551, ENSG00000231764, ENSG00000279314, ZFP64, ENSG00000201458, LINC00879, RN7SKP142, ZNF583, ENSG00000227953, HJURP, MTRF1LP1, RAB4B, LOC124903418, NPAT, KRT15, GLS, CCDC175
